Organism: Aspergillus nidulans FGSC A4
Source: Gene Ontology annotations
Aspect: biological process
Evidence codes: IEA electronic annotation

Genes annotated directly (2):
- ANIA_08258 (E2 ubiquitin-conjugating protein UBC7): involved in, IEA
- ANIA_10874 (ubiquitin-conjugating enzyme E2): involved in, IEA

GO term: inner nuclear membrane-associated protein degradation pathway
A protein quality control pathway that removes ubiquitinated proteins from the nuclear inner membrane before transferring them to the proteasome for degradation.
Identifier: GO:0180027
Synonyms: INMAD pathway
Parent terms: is a nuclear protein quality control by the ubiquitin-proteasome system
